Organism: Rattus norvegicus
Source: Gene Ontology annotations
Aspect: molecular function
Evidence codes: ISO sequence orthology

Genes annotated directly (1):
- Tdg (thymine-DNA glycosylase): enables, ISO

GO term: G/U mismatch-specific uracil-DNA glycosylase activity
Hydrolyzes mismatched double-stranded DNA and polynucleotides, releasing free uracil and leaving an apyrimidinic (AP) site.
Identifier: GO:0043739
Synonyms: GU mismatch-specific uracil-DNA glycosylase activity; MUG
Parent terms: is a uracil DNA N-glycosylase activity; is a pyrimidine-specific mismatch base pair DNA N-glycosylase activity
